# GI1

Organism: Homo sapiens
Source: Harmonizome dataset DepMap CRISPR Gene Dependency
Set type: cell line
Association: gene-cell line associations by sensitivity of cell line to gene knockdown
Measurement: relative cell proliferation

Gliosarcoma cell line (Cancer Dependency Map)

Genes (285):
ZNF526, TBX15, ABL2, MARCHF2, MEIS2, LBR, ZNF705G, EOLA1, RP9, LMO7, LYPD5, OR2W1, TSPAN17, OR6C76, OR2J3, ST3GAL5, OR14A16, NANOS3, OR1Q1, AGO4, OR8H2, AMOT, ACTN4, NFE2L1, OR13C5,
SELENBP1, TUBA3E, OR1K1, CIPC, OR6C74, ARHGEF37, CLRN2, OR4S1, MZT2B, TNFRSF25, SEPTIN2, OR8B2, HSF2, DBN1, TMX3, WWC1, MET, SAMD10, OR6C68, TMEM209, NDST1, CABYR, PRR35, RAB40A, GINM1,
NGLY1, PIK3R1, GPRIN1, NMUR2, PROP1, ASAP3, PDGFD, SPINK14, GAL3ST1, IFNA17, IFNA4, OR4A5, HOOK1, TRIML1, DDI2, ADGRE1, RHOXF2B, LMNB1, PSMD10, UIMC1, RHCG, SACS, RUNX2, MAPK8IP1, CTNNBIP1,
AAAS, OR52K2, ZNF891, CDRT15L2, SAFB2, SLC16A11, ZNF202, DERA, B4GALT7, CCL25, DKKL1, BABAM2, CNOT10, NUDT11, BASP1, ABLIM3, SAFB, SCGB3A1, ZNF263, SIRT4, GJC2, HRH2, SHROOM2, TMCO6, TRPV6,
LARP4, ACSM1, GRIK3, OR4X1, CCDC25, IL6ST, GRM6, PSG11, TNFRSF8, TSPEAR, OR5V1, OR4F6, CGB7, DIAPH3, NCKIPSD, EIF4E1B, PPP2R2B, ZC3H10, CDK17, TOR4A, MAFB, HLA-B, ZNF511, OR1N1, SMPD4,
CFAP144, RFLNA, KIF7, ZBTB43, FAM167A, ZNF200, SCAF4, SEC11A, NOMO1, OR4B1, NEK11, LIFR, HYLS1, EVI5L, FBXO42, PSG2, GPSM2, OR1D5, CTRC, TAAR8, OR52N4, SCX, RPL41, TRIR, DET1,
DNAJC16, DOK3, OR10J5, OR8J3, GOLGA6D, EIF2AK2, CFAP107, IL17RA, ZNF879, RNASEH2A, TMEM14A, CPLX2, RASGEF1C, UTS2, MRGPRE, DENND1C, RCOR2, UBE2Q2, FBXO6, SYT2, OR13F1, SOX30, PIAS3, CPD, CBFB,
GOLT1B, AICDA, C3orf18, VAMP3, PFN3, ITGA7, JAK1, LGALS9C, B3GAT3, COP1, IKBKE, PHF23, FANK1, GPATCH8, PYY, OR52I1, SPINK5, MYOZ2, LCE2D, CDIP1, FBXW8, OR2M5, NUDT17, NOS1, RGL2,
FAM131C, OR11H6, CNTNAP3, FJX1, JUN, AMZ2, SPATA31A7, MAGEA8, PRAMEF14, STAT3, THRAP3, ASB16, CNOT11, CABP1, OR4C3, COL8A2, NPW, ARTN, SWT1, CHRM4, HK3, TRIM2, APOL3, CRLF1, TRMT1,
MEGF8, ACTN1, SMTNL2, IRF2BP1, TCF15, OPN1SW, SLC7A10, E2F3, TMEM255B, ENSA, NUP35, KCNK9, POTEH, FNDC9, OR2Y1, HOXC9, AMPH, MEGF6, ZNF577, C19orf25, PRB2, TPGS1, LIN7C, DDA1, DNASE1L2,
SPTBN2, MPRIP, PADI1, OR13C2, MAN2B1, LCE1D, SPHK2, SLC22A6, AK2, DNAJC22, ANAPC13, FIBIN, FTCD, ANKRD34A, SPANXN5, REC114, TRIM72, KHSRP, ESPN, CCL18, RAD23B, CHTF18, DPH6, POLE3, OR5C1,
PLAC8, SLC35B2, GRK4, ICAM5, SNRPA, AIPL1, CLEC4E, NCF2, ZNF600, MEX3A

Link: https://depmap.org/portal/cell_line/ACH-000756
